Organism: Homo sapiens
Source: miEAA, miRPathDB GO Molecular function mature

microRNAs (8):
- hsa-miR-149-5p
- hsa-miR-19b-3p
- hsa-miR-4795-3p
- hsa-miR-130b-3p
- hsa-miR-4531
- hsa-let-7a-5p
- hsa-miR-19a-3p
- hsa-miR-219a-2-3p

microRNA set: basal RNA polymerase II transcription machinery binding
